YPEL1 (Homo sapiens): relations recorded in curated interaction databases

YPEL1 interacts with ATF1 (BioGRID) [PMID 25192599]; CTTNBP2NL (IntAct/BioGRID) [PMID 28514442, 33961781]; FBXL2 (IntAct/BioGRID) [PMID 28514442, 33961781]; FBXL20 (IntAct/BioGRID) [PMID 28514442, 33961781]; FUS (BioGRID) [PMID 25192599]; STRIP1 (IntAct/BioGRID) [PMID 28514442]; STRN3 (IntAct/BioGRID) [PMID 28514442, 33961781]; STRN4 (IntAct/BioGRID) [PMID 28514442, 33961781].